Organism: Homo sapiens
Source: ChEA3 tissue library, lung
Content: genes co-expressed with the factor in samples of this tissue

Co-expressed genes (300):
DMTF1, TIA1, RBM26, CCNT2, ZMYM2, BLTP1, USP34, PCM1, MON2, MLLT10, CCDC14, HECTD2, NR2C2, BIRC6, BTAF1, BRWD1, TNKS, CPLANE1, NKTR, ZNF514, ZNF254, ATRX, PHIP, CHD9, SF3B1,
MKLN1, LRP6, DMXL1, DDX17, UBN2, ZDHHC17, VPS13A, PTBP2, OGT, ANKRD36, VPS13C, ZC3H11A, NFAT5, ALMS1, SREK1, SMG1, SMAD4, ASH1L, KANSL1, FNBP4, ZNF33A, ZNF84, HECTD4, ARHGAP12, CREBZF,
ATG2B, CEP290, LUC7L3, SETX, WDR11, GOLGB1, ZNF782, BAZ2B, DOP1A, PSMD10P1, KMT2C, SLF2, TUT4, ZNF518A, YTHDC2, ZNF33B, ERCC6L2, HP1BP3, PAXBP1, MTR, MED13L, CHD6, OGA, ZNF678, ATAD2B,
SETD2, RP11-1023L17.1, HERC2P2, ZKSCAN8, CASD1, MYSM1, CDK13, AHSA2P, AP000769.1, MDM4, RBAK, RAB11FIP1P1, CLASP2, ZNF207, ZNF507, NF1, SETD5, RBM33, TTC3, SENP6, ATM, ZBED6, N4BP2L2, ZBTB37, LRRC37A4P,
UNC5C, CEP350, NHLRC2, RBM12B, DST, BPTF, PPP1R9A, MED13, PHF3, ZNF510, SCAF8, TARBP1, ZNF407, ZFYVE16, TXLNGY, PIKFYVE, RP11-274B21.1, UBR3, BDP1, SP3, MPDZ, SOS1, RNPC3, PATJ, SMG1P3,
WDFY3, SCAF11, TSC1, DOCK1, BCLAF1, ZBED5, NAPEPLD, MATR3, ELK4, KIDINS220, AKAP11, TMEM161B, ANKHD1, ZNF780B, DYRK1A, RC3H1, MGA, SMG1P1, RNF169, PTPRD, BRAF, HERC1, RIF1, VPS54, MBTD1,
ZBTB20, ZNF292, RBM25, RBM5, RALGAPB, USP9Y, ABCA5, C2CD5, NSD1, AKAP9, ZMYM4, ETNK1, HELZ, TPR, DENND11, HNRNPH1, TAS2R30, TAS2R3, TAS2R19, ZNF451, ZNF704, TTC17, PHC3, ZBTB40, CHD2,
ZFP62, MACF1, TRPM7, KANSL1L, KAT6B, RICTOR, MEOX2, PRDX3P4, LIFR, RPL6P7, RNF213, ZNF160, MARF1, HEATR5B, GTF2I, ANKRD50, MTUS1, KDM5A, NFIB, BMS1P1, RCOR3, SMC5, UTRN, ZNF532, SON,
ZNF189, TOP2B, WASHC4, SPG11, SNX13, ZNF75D, CAPN7, NBEA, DDX6, ANKRD26, SMG1P5, CICP14, WDR27, PUM2, GPATCH2L, SPTBN1, EDRF1, PIK3C2A, HERC2P9, GPR52, PRP4K, KIAA0753, LARP4B, MDN1, REV1,
VPS13B, TTC21B, PIEZO2, NBEAL1, AXIN2, SETBP1, PCMTD2, SUPT20H, FAT4, HNRNPU, TAS2R20, TNRC6B, ZNF236, TAS2R18P, THADA, COL21A1, GUCY1A2, NCOA2, NPIPB4, VMP1, ZDHHC21, LTN1, STAG3L5P, LRRC37A2, USP24,
LNPEP, RANBP2, MED23, PDE7A, TET1, SRSF11, SMAD5, STOX2, RPL12P20, SYNE2, FREM1, PGGT1B, MAP3K1, MZF1, PRR14L, TTC14, DMXL2, INVS, ZNF460, CDC42BPA, LATS1, APPBP2, UBR2, SPAG9, NBPF12,
SMAD2, FREM2, EPM2AIP1, B3GALT2, KMT5B, CTD-2146O16.1, SLC25A27, PAN2, RSPO2, TANC1, SPDYE16, MYO9A, POLI, LRIG2, DIDO1, CLASP1, PKN2, ATR, RP11-1264N5.1, NDUFB4P2, GCC2, NUFIP2, RGS7BP, ETAA1, NAALAD2

Transcription factor: ZNF248 (zinc finger protein 248)
